Compound: METFORMIN
Species: Homo sapiens
Database: DGIdb

Targets (39):
- HRAS (HRas proto-oncogene, GTPase): JAX-CKB
- KCNJ11 (potassium inwardly rectifying channel subfamily J member 11): PharmGKB
- PRPF31 (pre-mRNA processing factor 31): PharmGKB
- TCF7L2 (transcription factor 7 like 2): PharmGKB
- PRKAA1 (protein kinase AMP-activated catalytic subunit alpha 1): DTC
- KRAS (KRas proto-oncogene, GTPase): CIViC
- CSMD1 (CUB and Sushi multiple domains 1): PharmGKB
- ACACB (acetyl-CoA carboxylase beta): TTD
- CAPN10 (calpain 10): PharmGKB
- PRKAB2 (protein kinase AMP-activated non-catalytic subunit beta 2): DTC, PharmGKB
- PRKAG1 (protein kinase AMP-activated non-catalytic subunit gamma 1): DTC, PharmGKB
- IL1B (interleukin 1 beta): PharmGKB
- MAP2K1 (mitogen-activated protein kinase kinase 1): JAX-CKB
- BDNF (brain derived neurotrophic factor): PharmGKB
- FMO5 (flavin containing dimethylaniline monoxygenase 5): PharmGKB
- IGF1R (insulin like growth factor 1 receptor): CIViC
- STK11 (serine/threonine kinase 11): JAX-CKB
- SLC22A3 (solute carrier family 22 member 3): PharmGKB
- PRKAA2 (protein kinase AMP-activated catalytic subunit alpha 2): DTC, PharmGKB
- PPARA (peroxisome proliferator activated receptor alpha): PharmGKB
- SLC2A2 (solute carrier family 2 member 2): PharmGKB
- MTOR (mechanistic target of rapamycin kinase): inhibitor; MyCancerGenomeClinicalTrial
- SRR (serine racemase): PharmGKB
- PTEN (phosphatase and tensin homolog): JAX-CKB
- PRKAG2 (protein kinase AMP-activated non-catalytic subunit gamma 2): DTC, PharmGKB
- NR1I2 (nuclear receptor subfamily 1 group I member 2): PharmGKB
- SLC19A3 (solute carrier family 19 member 3): PharmGKB
- SLC47A1 (solute carrier family 47 member 1): GuideToPharmacology, TTD
- SLC47A2 (solute carrier family 47 member 2): GuideToPharmacology
- NRAS (NRAS proto-oncogene, GTPase): CIViC
- PIK3CA (phosphatidylinositol-4,5-bisphosphate 3-kinase catalytic subunit alpha): JAX-CKB
- NBEA (neurobeachin): PharmGKB
- HNF1B (HNF1 homeobox B): PharmGKB
- IDH1 (isocitrate dehydrogenase (NADP(+)) 1): JAX-CKB
- SLC29A4 (solute carrier family 29 member 4): PharmGKB
- PRKAG3 (protein kinase AMP-activated non-catalytic subunit gamma 3): DTC, PharmGKB
- PPARG (peroxisome proliferator activated receptor gamma): PharmGKB
- CPA6 (carboxypeptidase A6): PharmGKB
- PRKAB1 (protein kinase AMP-activated non-catalytic subunit beta 1): DTC, PharmGKB, TEND, TdgClinicalTrial
